# protein-heme linkage

Organism: Arabidopsis thaliana
Source: Gene Ontology annotations
Aspect: biological process
Evidence codes: IEA electronic annotation

The covalent linkage of heme and a protein.

Genes annotated directly (1):
- G1 (transmembrane protein G1P-related 1): involved in, IEA

Identifier: GO:0017003
Synonyms: protein-haem linkage
Parent terms: is a protein-tetrapyrrole linkage
